Regulator: Zdhhc13 (zinc finger, DHHC domain containing 13)
Species: Mus musculus
Database: RegNetwork

Targets (4):
Nphp4, Pcbd1, Rela, Zbtb39
